# EBF4 (EBF transcription factor 4)

Organism: Homo sapiens
Source: ChEA3, GTEx co-expression library
Content: the 300 genes whose expression follows the factor's most closely across GTEx samples

Co-expressed genes (300):
CHD3, LUC7L, INPPL1, ZNF135, ARMCX4, ZNF580, WDR6, TSHZ3, BBS1, TTC28-AS1, PCED1A, GLB1L2, KLF3-AS1, TMEM8B, RING1, MSANTD2, ARHGAP6, ZBTB4, ROR2, NFATC4, TDRP, LZTS2, PLXNB1, ZNF83, TRMT61A,
CACNA1H, GSTM2, USP20, PATZ1, ZNF512, HEMK1, TTC14, LINC01278, GFOD3P, ABL1, RBM6, DVL3, CD27-AS1, EXD3, EXOC7, EOLA2-DT, FARP1, AHSA2P, CCNL2, TNRC18, GATAD1, LRRC75B, SCMH1, NUMA1, MZF1,
TIA1, ZNF514, ZNF76, DTX3, ZNF558, ATN1, NBL1, MTA1, WBP1, CBFA2T2, ZNF577, ZSCAN18, SMAD9, WDR27, ANKS3, LRRC14, RBM19, IFT140, COL16A1, MED22, SLC25A27, RAB11B, CTBP2, RBPMS, MANBAL,
FHIP2B, MPPED2, WDR73, ZNF226, ENOSF1, ZNF444, RXRB, LTBP3, FOXP1, SIX5, MEIS1, GTF2IRD2B, ZNF471, SELENOM, NME4, TMEM50B, FOXF1, SLC4A1AP, SRSF1, SOCS2-AS1, ENTREP1, GTF2IRD2, CCDC57, ZDHHC1, PNISR,
ZNF875, NINL, PBX1, WDR19, MUS81, NME3, SNX1, PNPLA7, PI4KB, MYLK, THUMPD1, BOC, ZNF154, RNASEH2C, DENND2B, SH2B1, TRMT10B, SPACA6, PTMS, DPH7, PBX2, VTA1, MPHOSPH8, MEIS2, TGFB1I1,
XPA, BMPR1A, SENP6, ING5, PRORP, GSK3B, PRICKLE2, ADAM33, KANK2, RIC3, EOLA1-DT, MYL6, SMO, NXF1, CCDC9B, SDC2, RBM39, PHF2, RMST, CRYGN, INTS11, TEAD3, NRP2, POGZ, KIAA0753,
POU2AF3, POFUT2, KAT2A, RBM5, GPN1, DPYSL3, FOXP2, KLHL23, COG7, SMARCC2, SNHG19, NPHP3, MAN2C1, MIR100HG, MTERF2, KIZ, NIF3L1, PRDM8, WWTR1, DCHS1, PAX8, WDR86, SYTL4, RGL3, NT5C3B,
POLI, DMTF1, GNA14, PSMA3-AS1, EPHA3, PRTG, PLA2G6, CBY1, YJU2B, TG, NSUN5P1, PPP1R12C, PLEKHG4B, ZNF692, MYO15B, ZNF559, SMTN, DM1-AS, ZFTA, LAMA5, RAB34, CDK10, CLK1, TCEAL4, INTS3,
DDX17, RAI1, PRPF3, ZNF585B, NSMCE4A, ZMYND11, SETD1B, MATN2, TBC1D1, LIMS2, CSRP1, PFDN5, CREBZF, PRPF40B, RNF6, ILK, ARHGEF25, FENDRR, OFD1, CELF6, WDR13, EPOR, APTR, PNN, C20orf96,
LCN12, ADRB3, RPL5, HOXD10, PBX3, ZNF496, ECHDC2, PARP6, PDE8B, NTN5, POLR3B, ARMCX2, CLK2, NKX2-1, CHD6, TMEM129, PGM5, WDR59, ZNF827, MRPL44, LINC01089, POLDIP3, LZTR1, MRGPRF, DYNC1LI1,
CNN1, ZFP62, HOOK3, TAF1C, HAND2-AS1, IYD, RTCA, SAFB2, DIO3OS, TMEM200B, TMED4, ZNF676, NKX2-1-AS1, SALL4, HNRNPH3, TSHR, SRSF5, LACTB, PTBP2, ZNF37BP, PDLIM7, TMCO4, RUSF1, STON1, LINC01571,
KCNMB1, IFT43, HEATR3, THBS3, POLE3, ZSCAN26, LUC7L2, BCL9, SORD, TCF7L1, SOX12, EMILIN1, RGL2, SNHG32, ATG4B, ZRANB2, HOXA11-AS, ZNF767P, ARHGEF17, LRCH2, PAN2, MALAT1, ZNF248, COL4A5, COMMD6
